GO term: oxidoreductase activity, acting on the aldehyde or oxo group of donors, disulfide as acceptor
Species: Macaca mulatta
Database: Gene Ontology annotations
Description: Catalysis of an oxidation-reduction (redox) reaction in which an aldehyde or ketone (oxo) group acts as a hydrogen or electron donor and reduces a disulfide.
Identifier: GO:0016624
Synonyms: oxidoreductase activity, acting on the aldehyde or oxo group of donors, disulphide as acceptor
Parent terms: is a oxidoreductase activity, acting on the aldehyde or oxo group of donors
Child terms with annotated genes: branched-chain 2-oxo acid dehydrogenase activity (4); oxoglutarate dehydrogenase (succinyl-transferring) activity (2); pyruvate dehydrogenase (acetyl-transferring) activity (3); 2-oxoadipate dehydrogenase activity (1)
Aspect: molecular function
Evidence codes: IEA electronic annotation

Genes annotated directly: enables, IEA (9):
- BCKDHA (branched chain keto acid dehydrogenase E1 subunit alpha)
- DHTKD1 (dehydrogenase E1 and transketolase domain containing 1)
- LOC704978
- OGDH (oxoglutarate dehydrogenase)
- OGDHL (oxoglutarate dehydrogenase L)
- PDHA1 (pyruvate dehydrogenase E1 subunit alpha 1)
- PDHA2 (pyruvate dehydrogenase E1 subunit alpha 2)
- SEC61A2 (SEC61 translocon subunit alpha 2)
- TMEM91 (transmembrane protein 91)

Further genes annotated to more specific terms (2):
- BCKDHB (branched chain keto acid dehydrogenase E1 subunit beta)
- PDHB (pyruvate dehydrogenase E1 subunit beta)
